Organism: Homo sapiens
Source: Rat Genome Database Pathway Ontology annotations
Evidence codes: TAS traceable author statement

Genes annotated directly (4):
- PROCR (protein C receptor): TAS PMID:23809128
- PROC (protein C, inactivator of coagulation factors Va and VIIIa): TAS PMID:23809128
- F2R (coagulation factor II thrombin receptor): TAS PMID:23809128; TAS PMID:27126649
- F2 (coagulation factor II, thrombin): TAS PMID:27126649

Pathway: protease mediated signaling via protease-activated receptor 1
Protease-activated receptor 1 (PAR1/F2R) is primarily a target of coagulation factor 2, thrombin, but other proteases can prompt or disarm it. PAR1 signaling plays many roles in the immune, cardiovascular and nervous system.
Identifier: PW:0002607
Parent terms: is a protease mediated signaling pathway
